Organism: Homo sapiens
Source: Enrichr library DisGeNET
Set type: genes associated with a disease
Resource: https://www.disgenet.org

Genes (10):
- HNF1A (HNF1 homeobox A)
- IDH1 (isocitrate dehydrogenase (NADP(+)) 1)
- PIK3CA (phosphatidylinositol-4,5-bisphosphate 3-kinase catalytic subunit alpha)
- PIK3CB (phosphatidylinositol-4,5-bisphosphate 3-kinase catalytic subunit beta)
- PIK3CD (phosphatidylinositol-4,5-bisphosphate 3-kinase catalytic subunit delta)
- PIK3CG (phosphatidylinositol-4,5-bisphosphate 3-kinase catalytic subunit gamma)
- RUNX2 (RUNX family transcription factor 2)
- SOX9 (SRY-box transcription factor 9)
- TCF7 (transcription factor 7)
- TP53 (tumor protein p53)

Set: Dedifferentiated chondrosarcoma
